# microfibril

Organism: Homo sapiens
Source: Harmonizome dataset COMPARTMENTS Text-mining Protein Localization Evidence Scores
Set type: cellular component
Association: protein-cellular component associations from automated text-mining of biomedical literature
Measurement: association by text-mining

Extracellular matrix components occurring independently or along with elastin. Thought to have force-bearing functions in tendon. In addition to fibrillins, microfibrils may contain other associated proteins. (Gene Ontology, GO_0001527)

Genes (154):
FBN1, MFAP2, FBN2, ELN, LTBP2, LTBP3, LTBP1, MFAP5, EMILIN1, FBLN5, FBN3, LTBP4, EMILIN2, EFEMP2, FBLN2, MFAP4, ADAMTS10, FN1, LOXL1, TGFB1, LOX, ADAMTSL4, FBLN1, ADAMTSL2, TNC,
VCAN, MFAP1, EFEMP1, DCN, COL6A1, ITGBL1, ADAMTSL5, C2CD4B, COL6A2, ADAMTS17, GRHL1, MMRN1, BMP10, MFAP3, COL6A3, KHK, COL6A6, SEBOX, VWF, FYRD1, BGN, APCS, FURIN, THOP1, TWSG1,
RARA, IFI44L, SCUBE1, LAMA1, MMP2, PALM2AKAP2, SCUBE2, SDC2, MMP1, RIN2, BMP5, PROK1, STK10, COL3A1, CNTNAP2, PAPLN, TSKU, ANGPTL1, BMP7, NID1, STRBP, ADGRE5, CD44, MMP9, CILP2,
TNXA, TNXB, KIR2DL4, COL14A1, TGFBR2, NUDT9, COL1A2, SLC44A2, MYOC, PDPN, CILP, TTR, TGFBR1, LOXL3, SPARC, SEMA4B, MMP3, ZBTB14, MATN1, NRP2, TNRC6A, SOX18, COL7A1, SNRPN, ATP6V0A2,
FAXDC2, BLOC1S6, BCAN, BMP4, NCALD, LAX1, UGP2, FBLL1, GREM1, FBL, F9, DAND5, FGA, TGFBI, MSTN, BCKDHA, MATN2, CD79A, YBX1, SMAD3, GDF11, LATS1, MESP1, TAGLN, IVL,
RAB31, TNFAIP6, B3GAT1, CA8, ITGB4, LYZ, CHAD, MMP25, MMP13, PEG10, CRYGD, CHIA, SEMA3C, TCHH, IVD, ATRN, PKD1P6, SPP1, SHF, THBS1, NOTCH1, FTL, FNDC3A, MMP12, FTH1,
CNGA3, DLX1, HLA-DOB, HLA-DPB1
